Organism: Mus musculus
Source: MSigDB 2026.2.Mm, GO molecular function

Members (20):
Akr1b10, Akr1b7, Akr1b8, Akr1c12, Akr1c13, Akr1c14, Akr1c18, Akr1c19, Akr1c20, Akr1c21, Akr1c6, Akr1cl, Akr1d1, Dhrs1, Dhrs11, Hsd17b1, Hsd17b12, Hsd17b3, Hsd17b6, Srd5a2

Gene list: GOMF_17_BETA_HYDROXYSTEROID_DEHYDROGENASE_NADPPLUS_ACTIVITY
17-beta-hydroxysteroid dehydrogenase (NADP+) activity
Exact source: GO:0072582
